Organism: Gallus gallus
Source: Gene Ontology annotations
Aspect: molecular function
Evidence codes: IBA biological aspect of ancestor

Genes annotated directly (1):
- CALCA: enables, IBA

GO term: calcitonin receptor binding
Binding to a calcitonin receptor.
Identifier: GO:0031716
Parent terms: is a G protein-coupled receptor binding
